# ADNP2 (ADNP homeobox 2)

Organism: Homo sapiens
Source: ChEA3 tissue library, adipose
Content: genes co-expressed with the factor in samples of this tissue

Co-expressed genes (300):
AVL9, RLIM, ICE1, RBM12, ZNF800, FBXO34, DIP2B, TOGARAM1, XPO4, DIS3, DHX8, AFF4, TRIP12, UTP20, TASOR2, KDM5A, G3BP1, UBE3A, ATG2B, PDS5A, CCNT1, SPG11, EXOC8, RIF1, ZNF451,
LIG3, HEATR1, SETX, TPP2, NAA25, BACH1, ITCH, SRFBP1, ZBTB21, USP45, UBR5, RAPGEF6, ZNF484, AQR, ERCC6L2, FEM1C, OTULIN, RAB3GAP2, MIB1, DMXL1, POGK, PPP6R3, KDM4C, USP38, ADAM17,
LARP1B, ZBTB24, EXOC4, TATDN2P2, MSH6, SWT1, TAF2, UBR1, BIRC6, N4BP2, BRWD1, CLOCK, AP1G1, ZDBF2, ARFGEF2, GTF3C4, ZNF587B, PRDM10, ZBTB11, NOTCH2, TMEM33, SOCS4, PPP2R3A, NUP153, ZNF776,
TMED8, ZNF644, PCNX1, TNKS, CDK13, FNDC3A, NUP155, TRAF6, CHD1, APPBP2, PRKDC, APPL1, HYCC1, PALS2, HECTD1, MED13, AC092881.1, FNIP1, ZNF805, PPM1D, ATP13A3, TBL1XR1, CLASP2, INTS2, RANBP2,
ZNFX1, LTN1, CSPP1, BRAF, TEX10, ARHGAP12, SLC4A7, ANKIB1, BLTP3B, AHCTF1, CDK17, NOC3L, CAND1, PTAR1, ZBED6, MDN1, PRKD3, ZKSCAN5, MKLN1, KIAA0825, MGA, SLC26A2, ZZZ3, ZBTB41, KIDINS220,
ZNF841, CDC27, CLTC, PRDM5, RELL1, JMJD1C, PUS7L, PWWP2A, ZBTB38, UBE4A, LIN54, MTAP, SRPK2, PLEKHA8, TAF4B, TRAPPC10, TNPO3, RLF, ATAD5, FNDC3B, DHX36, PHF20L1, CAMSAP2, PRKCE, PIBF1,
PIKFYVE, MTREX, ARL5B, SBNO1, BBX, ATAD2B, VIRMA, ZNF394, RBM15, TTC21B, PPP1R15B, USP9X, TGS1, WASHC4, MED13L, ARHGAP5, ATE1, XPR1, DYRK3, MTMR4, NF1, ZFYVE9, CHML, NAA30, THADA,
TCAF1P1, TRDMT1, GAPVD1, APLF, ZNF236, SLFN12, VPS13A, SMCR8, SMAD5, TCP11L1, ZNF516, RGS17, DNAJC13, SFMBT1, ZNF460, GSTCD, DNAJC3, ZC3H12C, NUFIP2, ANKRD28, ESYT2, DNM1P47, EIF2AK4, RELCH, TP53BP1,
ZBED4, POLA1, DYNC1H1, INVS, LONP2, ZBTB34, PTPDC1, RPL3P6, ANAPC1, SOCS6, NPAT, ZBTB39, SKIC3, BORCS5, ZNF417, KIAA0586, XRN1, ZBTB43, TMEM161B, SEC23IP, DYNC2H1, ZSCAN25, SNTB2, ZNF81, AC073052.1,
SMARCAD1, MEGF11, UBR3, DNAJC16, KRR1, DZIP3, PHACTR2, ATL3, GGNBP1, XIAP, RP11-631M6.3, ZNF17, ZNF623, PPP4R1, VPS13C, METTL16, LEMD3, GEMIN5, TRIO, CYP20A1, RC3H2, PIGN, ZXDB, KIAA0753, ZNF148,
CPD, TRPM7, ZNF35, YAF2, BARD1, TUBGCP5, ZNF292, RNF216P1, SPICE1, ALS2, PLCG2, RALGAPA1P1, AREL1, CEP350, RP11-631M21.7, POLR3A, CRCP, FBXL4, NUP160, ZC3HAV1L, DENND1B, HIPK3, ABCA1, DLC1, SPAG9,
VCPIP1, ZNF12, TRAPPC11, ARFGEF1, MFAP3, TAS2R31, DDHD1, ZMYM1, NEK1, MTMR1, DPH6, GCN1, ATM, ZNF808, RP11-745A24.1, SDAD1, SMU1, ZNF407, MAP3K2, ZFP91, GMPS, TMPPE, EXOSC6, ARL5A, VPS13D
